AMP deaminase activity
Macaca mulatta, Gene Ontology annotations

Catalysis of the reaction: AMP + H2O = IMP + NH4+.

Identifier: GO:0003876
Synonyms: adenylate deaminase reaction
Parent terms: is a adenosine-phosphate deaminase activity
Aspect: molecular function
Evidence codes: IBA biological aspect of ancestor; IEA electronic annotation

Genes annotated directly (3):
- AMPD1 (adenosine monophosphate deaminase 1): enables, IBA; IEA
- AMPD3 (adenosine monophosphate deaminase 3): enables, IEA; IBA
- AMPD2 (adenosine monophosphate deaminase 2): enables, IEA; IBA
